positive regulation of organelle assembly
Mus musculus, Gene Ontology annotations

Any process that activates or increases the frequency, rate or extent of organelle assembly.

Identifier: GO:1902117
Synonyms: up regulation of organelle assembly; up-regulation of organelle assembly; upregulation of organelle assembly
Parent terms: is a positive regulation of organelle organization; is a positive regulation of cellular component biogenesis; is a regulation of organelle assembly
Regulates: positively regulates organelle assembly
Child terms with annotated genes: positive regulation of cytoplasmic mRNA processing body assembly (6); positive regulation of cilium assembly (41); positive regulation of centriole replication (11); positive regulation of cytoplasmic stress granule assembly (6); positive regulation of extracellular exosome assembly (4); positive regulation of spindle assembly (8); positive regulation of autophagosome assembly (24)
Aspect: biological process
Evidence codes: IEA electronic annotation; ISO sequence orthology

Genes annotated directly (3):
- Cep120 (centrosomal protein 120): involved in, IEA
- Cpap (centrosome assembly and centriole elongation protein): involved in, IEA
- Stx18 (syntaxin 18): involved in, IEA; ISO

Further genes annotated to more specific terms (91):
- Akt1 (Akt serine/threonine kinase 1)
- Arhgap35 (Rho GTPase activating protein 35)
- Atg2a (autophagy related 2A)
- Atg5 (autophagy related 5)
- Atg7 (autophagy related 7)
- Atm (ataxia telangiectasia mutated)
- Atmin (ATM interactor)
- Bbs4 (Bardet-Biedl syndrome 4)
- Becn1 (beclin 1, autophagy related)
- Caprin1 (cell cycle associated protein 1)
- Ccdc15 (coiled-coil domain containing 15)
- Ccdc88a (coiled coil domain containing 88A)
- Ccp110 (centriolar coiled coil protein 110)
- Cep135 (centrosomal protein 135)
- Cep295 (centrosomal protein 295)
- Chek2 (checkpoint kinase 2)
- Cnot1 (CCR4-NOT transcription complex, subunit 1)
- Cnot2 (CCR4-NOT transcription complex, subunit 2)
- Cnot6 (CCR4-NOT transcription complex, subunit 6)
- Cnot6l (CCR4-NOT transcription complex, subunit 6-like)
- Crocc (ciliary rootlet coiled-coil, rootletin)
- Cul3 (cullin 3)
- Dync1h1 (dynein cytoplasmic 1 heavy chain 1)
- Dynll1 (dynein light chain LC8-type 1)
- Dzip1 (DAZ interacting protein 1)
- Elapor1 (endosome-lysosome associated apoptosis and autophagy regulator 1)
- Entr1 (endosome associated trafficking regulator 1)
- Fuz (fuzzy planar cell polarity protein)
- Gpsm2 (G-protein signalling modulator 2 (AGS3-like, C. elegans))
- Gsk3b (glycogen synthase kinase 3 beta)
- Hap1 (huntingtin-associated protein 1)
- Hif1a (hypoxia inducible factor 1, alpha subunit)
- Hsf1 (heat shock factor 1)
- Htt (huntingtin)
- Ift20 (intraflagellar transport 20)
- Ift88 (intraflagellar transport 88)
- Kctd10 (potassium channel tetramerisation domain containing 10)
- Kctd17 (potassium channel tetramerisation domain containing 17)
- Lpar1 (lysophosphatidic acid receptor 1)
- Lrsam1 (leucine rich repeat and sterile alpha motif containing 1)
- Mapk15 (mitogen-activated protein kinase 15)
- Mark4 (MAP/microtubule affinity regulating kinase 4)
- Mns1 (meiosis-specific nuclear structural protein 1)
- Moap1 (modulator of apoptosis 1)
- Numa1 (nuclear mitotic apparatus protein 1)
- Nup62 (nucleoporin 62)
- Pan2 (PAN2 poly(A) specific ribonuclease subunit)
- Pan3 (PAN3 poly(A) specific ribonuclease subunit)
- Pdcd6ip (programmed cell death 6 interacting protein)
- Pip4k2a (phosphatidylinositol-5-phosphate 4-kinase, type II, alpha)
- Pip4k2b (phosphatidylinositol-5-phosphate 4-kinase, type II, beta)
- Pip4k2c (phosphatidylinositol-5-phosphate 4-kinase, type II, gamma)
- Plk4 (polo like kinase 4)
- Poc1b (POC1 centriolar protein B)
- Ppp1r35 (protein phosphatase 1, regulatory subunit 35)
- Pqbp1 (polyglutamine binding protein 1)
- Rab11a (RAB11A, member RAS oncogene family)
- Rab11fip3 (RAB11 family interacting protein 3 (class II))
- Rab3gap1 (RAB3 GTPase activating protein subunit 1)
- Rab3gap2 (RAB3 GTPase activating protein subunit 2)
- Rabl3 (RAB, member RAS oncogene family-like 3)
- Ralb (Ras like proto-oncogene B)
- Rbx1 (ring-box 1)
- Rp1 (retinitis pigmentosa 1 (human))
- Sass6 (SAS-6 centriolar assembly protein)
- Saxo1 (stabilizer of axonemal microtubules 1)
- Sdc1 (syndecan 1)
- Sdc4 (syndecan 4)
- Sdcbp (syndecan binding protein)
- Septin9 (septin 9)
- Sh3glb1 (SH3-domain GRB2-like B1 (endophilin))
- Snx18 (sorting nexin 18)
- Snx30 (sorting nexin family member 30)
- Snx4 (sorting nexin 4)
- Snx7 (sorting nexin 7)
- Spag5 (sperm associated antigen 5)
- Stil (Scl/Tal1 interrupting locus)
- Tapt1 (transmembrane anterior posterior transformation 1)
- Tmem216 (transmembrane protein 216)
- Tmem67 (transmembrane protein 67)
- Trim32 (tripartite motif-containing 32)
- Ttbk2 (tau tubulin kinase 2)
- Ubap2l (ubiquitin-associated protein 2-like)
- Ulk1 (unc-51 like kinase 1)
- Usp33 (ubiquitin specific peptidase 33)
- Vps4b (vacuolar protein sorting 4B)
- Wdr44 (WD repeat domain 44)
- Wdr45 (WD repeat domain 45)
- Wipi1 (WD repeat domain, phosphoinositide interacting 1)
- Wrap73 (WD repeat containing, antisense to Trp73)
- Zmynd10 (zinc finger, MYND domain containing 10)
